Choledochal Cyst, Type V
Homo sapiens, DisGeNET, curated associations

UMLS: C1257799
Class: Congenital Abnormality

Associated genes (5):
- AQP1 (aquaporin 1 (Colton blood group)): score 0.30; CTD; 1 papers
- CFTR (CF transmembrane conductance regulator): score 0.30; CTD; 1 papers
- PKHD1 (PKHD1 ciliary IPT domain containing fibrocystin/polyductin): score 0.30; CTD; 1 papers
- SCT (secretin): score 0.30; CTD; 1 papers
- SLC4A2 (solute carrier family 4 member 2): score 0.30; CTD; 1 papers
